Organism: Homo sapiens
Source: miEAA, miRTarBase mature

microRNAs (10):
- hsa-miR-1281
- hsa-miR-1304-3p
- hsa-miR-4292
- hsa-miR-4308
- hsa-miR-4485-5p
- hsa-miR-4772-3p
- hsa-miR-6778-3p
- hsa-miR-6791-5p
- hsa-miR-6890-3p
- hsa-miR-7113-3p

microRNA set: MPZ
